Organism: Gallus gallus
Source: Gene Ontology annotations
Aspect: biological process
Evidence codes: IEA electronic annotation

Genes annotated directly (1):
- ITGB2 (integrin subunit beta 2): involved in, IEA

Further genes annotated to more specific terms (11):
A0A8V0X690, ADD2, GCNT1, ITGA4, ITGB1, JAM2, LOC107049666, MADCAM1, PODXL2, SELE, SELP

GO term: leukocyte adhesion to vascular endothelial cell
The attachment of a leukocyte to vascular endothelial cell via adhesion molecules.
Identifier: GO:0061756
Parent terms: is a leukocyte cell-cell adhesion
Child terms with annotated genes: leukocyte tethering or rolling (11)
